Inspiratory stridor
Homo sapiens, DisGeNET, all sources

UMLS: C0677600
Class: Sign or Symptom

Score 0.1 to 0.3 (7):
SERPING1, IGHMBP2, SCN1A, SCN4A, PEX26, D2HGDH, SCN1A-AS1

Score below 0.1, mostly text-mined (1):
- SCO2 (synthesis of cytochrome C oxidase 2)
